# Metachondromatosis

Organism: Homo sapiens
Source: Enrichr library Rare Diseases AutoRIF Gene Lists
Set type: genes associated with a disease
Resource: https://amp.pharm.mssm.edu/geneshot/

Genes (16):
CTSK, EGR1, EGR2, EXT1, EXT2, FGF2, IHH, MMP13, NAB2, PTH1R, PTHLH, PTPN11, SOX9, SP7, SRC, TG
